HP_TITUBATION
Homo sapiens, MSigDB 2026.2.Hs, Human Phenotype Ontology

Titubation. Nodding movement of the head or body. [https://orcid.org/0000-0002-0736-9199, PMID:4821687]

Exact source: HP:0030187

Members (49):
- SPTBN1 (spectrin beta, non-erythrocytic 1)
- TTPA (alpha tocopherol transfer protein)
- TARDBP (TAR DNA binding protein)
- ITPR1 (inositol 1,4,5-trisphosphate receptor type 1)
- PI4KA (phosphatidylinositol 4-kinase alpha)
- EIF2AK2 (eukaryotic translation initiation factor 2 alpha kinase 2)
- HSPD1 (heat shock protein family D (Hsp60) member 1)
- LMNB1 (lamin B1)
- SKOR2 (SKI family transcriptional corepressor 2)
- FUS (FUS DNA/RNA binding protein)
- HYCC1 (hyccin PI4KA lipid kinase complex subunit 1)
- PIGA (phosphatidylinositol glycan anchor biosynthesis class A)
- THG1L (tRNA-histidine guanylyltransferase 1 like)
- VPS13A (vacuolar protein sorting 13 homolog A)
- UCHL1 (ubiquitin C-terminal hydrolase L1)
- ERLIN1 (ER lipid raft associated 1)
- IFRD1 (interferon related developmental regulator 1)
- SLC19A3 (solute carrier family 19 member 3)
- FLVCR1 (FLVCR choline and heme transporter 1)
- KIF1C (kinesin family member 1C)
- SYNE1 (spectrin repeat containing nuclear envelope protein 1)
- GJC2 (gap junction protein gamma 2)
- KARS1 (lysyl-tRNA synthetase 1)
- ACBD5 (acyl-CoA binding domain containing 5)
- SIGMAR1 (sigma receptor chaperone 1)
- RNU12 (RNA, U12 small nuclear)
- PLP1 (proteolipid protein 1)
- KCNC3 (potassium voltage-gated channel subfamily C member 3)
- ATP13A2 (ATPase cation transporting 13A2)
- TMEM63A (transmembrane protein 63A)
- POLR1A (RNA polymerase I subunit A)
- LAMA1 (laminin subunit alpha 1)
- PITRM1 (pitrilysin metallopeptidase 1)
- ALS2 (alsin Rho guanine nucleotide exchange factor ALS2)
- TPP1 (tripeptidyl peptidase 1)
- GTPBP2 (GTP binding protein 2)
- MAG (myelin associated glycoprotein)
- TRMT2B (tRNA methyltransferase 2B)
- AARS1 (alanyl-tRNA synthetase 1)
- NKX6-2 (NK6 homeobox 2)
- HIBCH (3-hydroxyisobutyryl-CoA hydrolase)
- SPTLC2 (serine palmitoyltransferase long chain base subunit 2)
- INPP4A (inositol polyphosphate-4-phosphatase type I A)
- UBQLN2 (ubiquilin 2)
- GNE (glucosamine (UDP-N-acetyl)-2-epimerase/N-acetylmannosamine kinase)
- BRAT1 (BRCA1 associated ATM activator 1)
- SPTLC1 (serine palmitoyltransferase long chain base subunit 1)
- SPG11 (SPG11 vesicle trafficking associated, spatacsin)
- SORD (sorbitol dehydrogenase)
